# PMC9666480-Table 4.xlsx-P73 Class I-Unnamed 1 TP73

Organism: Homo sapiens
Source: Enrichr library Rummagene transcription factors
Set type: gene sets mined from supplementary tables of open-access papers
Resource: https://rummagene.com/

Genes (53):
ZSCAN22, CDC23, TP53, OR5H2, PHKB, LYZL2, MUC3A, HFM1, SLC4A10, ASH1L, MED8, CTNNB1, IRF2BP1, PDIA6, ACAD10, IL1RAP, CLRN1, LYZL1, OR4A15, SETD4, CEP57L1, CLCA1, ASAP2, TRAPPC8, ANGPTL7,
PTPN5, SLC36A2, COL7A1, APLP1, CACNA2D3, YME1L1, ARHGEF2, SLC2A3, OR5H8, PCDHB5, OSTF1, SLC2A14, MNDA, ASPA, WHRN, ZDHHC15, RYR3, OR5H15, ATG13, H1-4, SRPK3, NUP210L, PLXNA4, PYHIN1, ARHGEF28,
MUC3B, FRY, OR5H1

Study: PMC9666480
